ceramide 1-phosphate transfer activity (GO:1902388)
Mus musculus, miEAA, GO Annotations indirect mature

microRNAs (7):
mmu-miR-297a-5p mmu-miR-34b-5p mmu-miR-381-3p mmu-miR-467f mmu-miR-539-3p mmu-miR-669b-5p mmu-miR-669m-3p
